Set: PIP2(18:1(9Z)/20:4(8Z,11Z,14Z,17Z))
Species: Homo sapiens
Database: Harmonizome dataset HMDB Metabolites of Enzymes
Link: http://www.hmdb.ca/metabolites/HMDB10097
Set type: metabolite
Association: protein-metabolite associations by manual literature curation
Measurement: association by literature curation

Genes (80):
- ATP10B (ATPase phospholipid transporting 10B (putative))
- PIGM (phosphatidylinositol glycan anchor biosynthesis class M)
- PLCG1 (phospholipase C gamma 1)
- PIP4P2 (phosphatidylinositol-4,5-bisphosphate 4-phosphatase 2)
- ATP11A (ATPase phospholipid transporting 11A)
- ATP10D (ATPase phospholipid transporting 10D (putative))
- PLCD3 (phospholipase C delta 3)
- PIK3CG (phosphatidylinositol-4,5-bisphosphate 3-kinase catalytic subunit gamma)
- PLSCR1 (phospholipid scramblase 1)
- PIGH (phosphatidylinositol glycan anchor biosynthesis class H)
- INPP5D (inositol polyphosphate-5-phosphatase D)
- PLCXD1 (phosphatidylinositol specific phospholipase C X domain containing 1)
- ATP11B (ATPase phospholipid transporting 11B (putative))
- PLCE1 (phospholipase C epsilon 1)
- PLCXD3 (phosphatidylinositol specific phospholipase C X domain containing 3)
- PLSCR2 (phospholipid scramblase 2)
- TPTE2 (transmembrane phosphoinositide 3-phosphatase and tensin homolog 2)
- PITPNM2 (phosphatidylinositol transfer protein membrane associated 2)
- PIP4P1 (phosphatidylinositol-4,5-bisphosphate 4-phosphatase 1)
- PREX1 (phosphatidylinositol-3,4,5-trisphosphate dependent Rac exchange factor 1)
- PIGA (phosphatidylinositol glycan anchor biosynthesis class A)
- PLCB2 (phospholipase C beta 2)
- PITPNM1 (phosphatidylinositol transfer protein membrane associated 1)
- ATP8B1 (ATPase phospholipid transporting 8B1)
- PIGB (phosphatidylinositol glycan anchor biosynthesis class B)
- PLCH1 (phospholipase C eta 1)
- INPPL1 (inositol polyphosphate phosphatase like 1)
- PIGT (phosphatidylinositol glycan anchor biosynthesis class T)
- ATP8B3 (ATPase phospholipid transporting 8B3)
- PLSCR4 (phospholipid scramblase 4)
- PLCB4 (phospholipase C beta 4)
- PLEKHA8 (pleckstrin homology domain containing A8)
- PITPNC1 (phosphatidylinositol transfer protein cytoplasmic 1)
- PIGV (phosphatidylinositol glycan anchor biosynthesis class V)
- ATP8B4 (ATPase phospholipid transporting 8B4 (putative))
- PIGL (phosphatidylinositol glycan anchor biosynthesis class L)
- PIGF (phosphatidylinositol glycan anchor biosynthesis class F)
- PIK3CA (phosphatidylinositol-4,5-bisphosphate 3-kinase catalytic subunit alpha)
- PITPNA (phosphatidylinositol transfer protein alpha)
- PIK3CB (phosphatidylinositol-4,5-bisphosphate 3-kinase catalytic subunit beta)
- PLTP (phospholipid transfer protein)
- PIGU (phosphatidylinositol glycan anchor biosynthesis class U)
- PLCB3 (phospholipase C beta 3)
- ATP8A2 (ATPase phospholipid transporting 8A2)
- PLCH2 (phospholipase C eta 2)
- PTEN (phosphatase and tensin homolog)
- PLSCR3 (phospholipid scramblase 3)
- ATP8B2 (ATPase phospholipid transporting 8B2)
- PLCZ1 (phospholipase C zeta 1)
- ACAP1 (ArfGAP with coiled-coil, ankyrin repeat and PH domains 1)
- PTDSS1 (phosphatidylserine synthase 1)
- PIGW (phosphatidylinositol glycan anchor biosynthesis class W)
- PIGY (phosphatidylinositol glycan anchor biosynthesis class Y)
- PLSCR5 (phospholipid scramblase family member 5)
- PIGX (phosphatidylinositol glycan anchor biosynthesis class X)
- PIGO (phosphatidylinositol glycan anchor biosynthesis class O)
- PLCB1 (phospholipase C beta 1)
- PIGZ (phosphatidylinositol glycan anchor biosynthesis class Z (Gwada blood group))
- ATP11C (ATPase phospholipid transporting 11C (ATP11C blood group))
- PLA1A (phospholipase A1 member A)
- PIGC (phosphatidylinositol glycan anchor biosynthesis class C)
- CAVIN2 (caveolae associated protein 2)
- ATP8A1 (ATPase phospholipid transporting 8A1)
- ASAP1 (ArfGAP with SH3 domain, ankyrin repeat and PH domain 1)
- PIK3C3 (phosphatidylinositol 3-kinase catalytic subunit type 3)
- PLCG2 (phospholipase C gamma 2)
- PITPNB (phosphatidylinositol transfer protein beta)
- PISD (phosphatidylserine decarboxylase)
- PIK3CD (phosphatidylinositol-4,5-bisphosphate 3-kinase catalytic subunit delta)
- PLCD1 (phospholipase C delta 1)
- PLCXD2 (phosphatidylinositol specific phospholipase C X domain containing 2)
- PIGN (phosphatidylinositol glycan anchor biosynthesis class N)
- PITPNM3 (PITPNM family member 3)
- PLCD4 (phospholipase C delta 4)
- ATP9A (ATPase phospholipid transporting 9A)
- PTDSS2 (phosphatidylserine synthase 2)
- PIGS (phosphatidylinositol glycan anchor biosynthesis class S)
- PIGG (phosphatidylinositol glycan anchor biosynthesis class G (EMM blood group))
- ATP10A (ATPase phospholipid transporting 10A (putative))
- PIGQ (phosphatidylinositol glycan anchor biosynthesis class Q)
